larval VUM interneuron
Drosophila melanogaster, FlyBase phenotype annotations (phenotypic class, or the anatomical structure affected)

Ventral unpaired interneuron that is located ventrally in the embryonic/larval ventral nerve cord midline, ventral to the VUM motorneurons. It is a GABAergic neuron. There are three of these cells per segment.

Identifier: FBbt:00110182
Synonyms: iVUM; ventral unpaired median interneuron; Vi
Parent terms: is a larval VUM neuron; is a larval interneuron; is a primary interneuron; is a larval GABAergic neuron
Child terms with annotated genes: VUM4 interneuron (5); VUM5 interneuron (5); VUM6 interneuron (5)

Genes whose perturbation gives this phenotype (2):
- mam (mastermind): mam<ΔC> (embryonic stage 16) PMID:22046261
- N (Notch): N<55e11> (embryonic stage 16) PMID:22046261

Further genes annotated to more specific terms (5):
lola, rho, S, sim, sli
